Organism: Rattus norvegicus
Source: Gene Ontology annotations
Aspect: biological process
Evidence codes: ISO sequence orthology

Genes annotated directly (3):
- Lhx6 (LIM homeobox 6): acts upstream of or within, ISO
- Nkx2-1 (NK2 homeobox 1): acts upstream of or within, ISO
- Tfap2c (transcription factor AP-2 gamma): acts upstream of or within, ISO

Further genes annotated to more specific terms (6):
Ascl1, Bcl11b, Fezf2, Gata2, Pax6, Tbr1

GO term: forebrain neuron fate commitment
The process in which the developmental fate of a cell becomes restricted such that it will develop into a neuron that resides in the forebrain.
Identifier: GO:0021877
Parent terms: is a neuron fate commitment; part of forebrain neuron differentiation
Child terms with annotated genes: commitment of neuronal cell to specific neuron type in forebrain (6)
